Organism: Gallus gallus
Source: Gene Ontology annotations
Aspect: biological process
Evidence codes: IBA biological aspect of ancestor; IDA direct assay; IEA electronic annotation; ISS sequence or structural similarity

Genes annotated directly (2):
- ASIC1 (acid sensing ion channel subunit 1): involved in, IDA PMID:17882215; IBA
- SCNN1A (sodium channel epithelial 1 alpha subunit): involved in, IBA; IEA; ISS

Genes annotated directly: involved in, IEA (73):
- A0A8V0X7R9
- A0A8V0YXB0
- ANO6 (anoctamin 6)
- ATP1A1 (ATPase Na+/K+ transporting subunit alpha 1)
- ATP1B1 (ATPase Na+/K+ transporting subunit beta 1)
- ATP1B3 (ATPase Na+/K+ transporting subunit beta 3)
- CACNA1B (calcium voltage-gated channel subunit alpha1 B)
- CACNA1F (calcium voltage-gated channel subunit alpha1 F)
- CACNA1G (calcium voltage-gated channel subunit alpha1 G)
- CACNA1S (calcium voltage-gated channel subunit alpha1 S)
- CATSPER4 (cation channel sperm associated 4)
- CHP1 (calcineurin like EF-hand protein 1)
- CNNM4 (cyclin and CBS domain divalent metal cation transport mediator 4)
- GRIN1 (glutamate ionotropic receptor NMDA type subunit 1)
- KCNK3 (potassium two pore domain channel subfamily K member 3)
- KCNK7 (potassium two pore domain channel subfamily K member 7)
- KCNK9 (potassium two pore domain channel subfamily K member 9)
- LOC112530906 (sodium/glucose cotransporter 2-like)
- NALCN (sodium leak channel, non-selective)
- OSR1 (odd-skipped related transciption factor 1)
- P2RX7 (purinergic receptor P2X 7)
- PKD2L1 (polycystin 2 like 1, transient receptor potential cation channel)
- SCN2A (sodium voltage-gated channel alpha subunit 2)
- SCN4B (sodium voltage-gated channel beta subunit 4)
- SLC13A1 (solute carrier family 13 member 1)
- SLC13A2 (solute carrier family 13 member 2)
- SLC13A3 (solute carrier family 13 member 3)
- SLC13A4 (solute carrier family 13 member 4)
- SLC13A5 (solute carrier family 13 member 5)
- SLC17A8 (solute carrier family 17 member 8)
- SLC20A1 (solute carrier family 20 member 1)
- SLC20A2 (solute carrier family 20 member 2)
- SLC23A1 (solute carrier family 23 member 1)
- SLC24A1 (solute carrier family 24 member 1)
- SLC24A2 (solute carrier family 24 member 2)
- SLC24A3 (solute carrier family 24 member 3)
- SLC24A4 (solute carrier family 24 member 4)
- SLC24A5 (solute carrier family 24 member 5)
- SLC28A3 (solute carrier family 28 member 3)
- SLC34A1 (solute carrier family 34 member 1)
- SLC34A2 (solute carrier family 34 member 2)
- SLC38A2 (solute carrier family 38 member 2)
- SLC38A4 (solute carrier family 38 member 4)
- SLC41A1 (solute carrier family 41 member 1)
- SLC41A3 (solute carrier family 41 member 3)
- SLC4A10 (solute carrier family 4 member 10)
- SLC4A11 (solute carrier family 4 member 11)
- SLC4A4 (solute carrier family 4 member 4)
- SLC4A5 (solute carrier family 4 member 5)
- SLC4A7 (solute carrier family 4 member 7)
- SLC4A8 (solute carrier family 4 member 8)
- SLC4A9 (solute carrier family 4 member 9)
- SLC5A10 (solute carrier family 5 member 10)
- SLC5A12 (solute carrier family 5 member 12)
- SLC5A3 (solute carrier family 5 member 3)
- SLC5A5 (solute carrier family 5 member 5)
- SLC5A8 (solute carrier family 5 member 8)
- SLC5A9 (solute carrier family 5 member 9)
- SLC6A20 (solute carrier family 6 member 20)
- SLC8A1 (solute carrier family 8 member A1)
- SLC8B1 (solute carrier family 8 member B1)
- SLC9A1 (solute carrier family 9 member A1)
- SLC9A5 (solute carrier family 9 member A5)
- SLC9A8 (solute carrier family 9 member A8)
- SLC9A9 (solute carrier family 9 member A9)
- STK39 (serine/threonine kinase 39)
- TMEM43 (transmembrane protein 43)
- TPCN2 (two pore segment channel 2)
- TPCN3 (two-pore calcium channel 3)
- TRPM5 (transient receptor potential cation channel, subfamily M, member 5)
- TRPV3 (transient receptor potential cation channel subfamily V member 3)
- WNK1 (WNK lysine deficient protein kinase 1)
- WNK4 (WNK lysine deficient protein kinase 4)

Genes annotated directly: involved in, IBA; IEA (10):
HCN4, SCNN1B, COX16, HCN2, SLC12A3, HCN1, SLC8A2, LOC395944, SCN4A, SCNN1G

Genes annotated directly: involved in, IBA (32):
SLC6A11, SLC6A19, SCN11A, LOC112533511, SLC6A6, SLC12A2, SCN8A, SLC6A18, HCN3, UNC80, ASIC1L, SLC6A1, SLC6A15, ASIC2, LOC121107291, SLC6A8, LOC100859837, ASIC4, SLC6A2, SLC6A13, SLC12A1, SCN9A, SLC6A14, SLC6A12, SCNN1D,
SLC6A9, ASIC5, SLC6A17, SCN3A, SLC6A4, SCN1A, SCN5A

Further genes annotated to more specific terms (11):
ATP1A2 SLC9A6 ATP12A SLC9A3 SLC9A2 SLC5A1 SLC9A4 ATP1A3 SLC5A6 SLC9A7 LOC422276

GO term: sodium ion transmembrane transport
A process in which a sodium ion is transported from one side of a membrane to the other by means of some agent such as a transporter or pore.
Identifier: GO:0035725
Synonyms: sodium ion membrane transport
Parent terms: is a sodium ion transport; is a monoatomic cation transmembrane transport
Child terms with annotated genes: sodium ion export across plasma membrane (6); sodium ion import across plasma membrane (18)
